Compound: PD187393
Species: Homo sapiens
Database: Probes & Drugs

Targets (7):
- MMP14 (matrix metallopeptidase 14): biochemical pActivity 4.6
- MMP2 (matrix metallopeptidase 2): biochemical pActivity 4.46
- MMP13 (matrix metallopeptidase 13): biochemical pActivity 4.55
- MMP9 (matrix metallopeptidase 9): biochemical pActivity 4.62
- MMP8 (matrix metallopeptidase 8): biochemical pActivity 4.14
- MMP16 (matrix metallopeptidase 16): biochemical pActivity 4.51
- MMP12 (matrix metallopeptidase 12): biochemical pActivity 4.85
